Gene set: Pemphigus Foliaceus
Species: Homo sapiens
Database: Harmonizome dataset DisGeNET Gene-Disease Associations
Link: https://www.disgenet.org/browser/0/1/0/C0263313
Set type: disease
Association: gene-disease associations curated from genetic association studies
Measurement: genetic association by data aggregation from genome-wide association and other genetic association studies

Genes (49):
- C3 (complement C3)
- CD19 (CD19 molecule)
- CD1D (CD1d molecule)
- CD226 (CD226 molecule)
- CD40 (CD40 molecule)
- CD40LG (CD40 ligand)
- CD59 (CD59 molecule (CD59 blood group))
- CD86 (CD86 molecule)
- CR1 (complement C3b/C4b receptor 1 (Knops blood group))
- CTLA4 (cytotoxic T-lymphocyte associated protein 4)
- DSG1 (desmoglein 1)
- DSG3 (desmoglein 3)
- EGFR (epidermal growth factor receptor)
- EIF2AK3 (eukaryotic translation initiation factor 2 alpha kinase 3)
- ENG (endoglin)
- EPHB2 (EPH receptor B2)
- FCAR (Fc alpha receptor)
- FOXP3 (forkhead box P3)
- GEM (GTP binding protein overexpressed in skeletal muscle)
- HLA-A (major histocompatibility complex, class I, A)
- HLA-C (major histocompatibility complex, class I, C)
- HLA-DQA1 (major histocompatibility complex, class II, DQ alpha 1)
- HLA-DRB1 (major histocompatibility complex, class II, DR beta 1)
- HSPA1L (heat shock protein family A (Hsp70) member 1 like)
- HSPA4 (heat shock protein family A (Hsp70) member 4)
- ICOS (inducible T cell costimulator)
- IL6 (interleukin 6)
- KIR3DL1 (killer cell immunoglobulin like receptor, three Ig domains and long cytoplasmic tail 1)
- KIR3DL2 (killer cell immunoglobulin like receptor, three Ig domains and long cytoplasmic tail 2)
- KIR3DS1 (killer cell immunoglobulin like receptor, three Ig domains and short cytoplasmic tail 1)
- KLRG1 (killer cell lectin like receptor G1)
- KRT20 (keratin 20)
- LAIR1 (leukocyte associated immunoglobulin like receptor 1)
- LAIR2 (leukocyte associated immunoglobulin like receptor 2)
- LENG8 (leukocyte receptor cluster member 8)
- LILRB1 (leukocyte immunoglobulin like receptor B1)
- LTA (lymphotoxin alpha)
- MAPK1 (mitogen-activated protein kinase 1)
- MS4A1 (membrane spanning 4-domains A1)
- NKG7 (natural killer cell granule protein 7)
- PRKCA (protein kinase C alpha)
- PRKCB (protein kinase C beta)
- PRRT2 (proline rich transmembrane protein 2)
- RBM45 (RNA binding motif protein 45)
- SPAG16 (sperm associated antigen 16)
- TNF (tumor necrosis factor)
- TNFSF13B (TNF superfamily member 13b)
- TRAF2 (TNF receptor associated factor 2)
- VEGFA (vascular endothelial growth factor A)
